leukoencephalopathy with vanishing white matter 3
Saccharomyces cerevisiae S288C, Alliance of Genome Resources disease annotations

A leukoencephalopathy with vanishing white matter that has material basis in homozygous or compound heterozygous mutation in the EIF2B3 gene on chromosome 1p34.

Identifier: DOID:0070372
Synonyms: EIF2B3-RELATED CONDITION; VWM3
Parent terms: is a leukoencephalopathy with vanishing white matter
Evidence codes: IEA electronic annotation

Associated genes (1):
- GCD1 (translation initiation factor eIF2B subunit gamma): implicated via orthology, IEA based on EIF2B3 (Hsa)
